General capillary cell, Capillary
Homo sapiens, CellMarker 2.0

Papers: Capillary cell-type specialization in the alveolus. Nature 2020 (PMID 33057196)
Tissue: Capillary
Condition: normal

Marker genes (1):
- EDN1 (endothelin 1): experiment (PMID 33057196)
